GO term: positive regulation of glutathione biosynthetic process
Species: Mus musculus
Database: Gene Ontology annotations
Description: Any process that activates or increases the frequency, rate or extent of glutathione biosynthetic process.
Identifier: GO:1903788
Synonyms: positive regulation of glutathione anabolism; positive regulation of glutathione biosynthesis; positive regulation of glutathione formation; positive regulation of glutathione synthesis; up regulation of glutathione anabolism; up regulation of glutathione biosynthesis
Parent terms: is a positive regulation of biosynthetic process; is a regulation of glutathione biosynthetic process
Regulates: positively regulates glutathione biosynthetic process
Aspect: biological process
Evidence codes: IMP mutant phenotype

Genes annotated directly (2):
- Nfe2l2 (nuclear factor, erythroid derived 2, like 2): involved in, IMP PMID:14978030
- Eif2ak3 (eukaryotic translation initiation factor 2 alpha kinase 3): involved in, IMP PMID:14978030
